Organism: Homo sapiens
Source: DisGeNET, all sources
Class: Disease or Syndrome

Score below 0.1, mostly text-mined (11):
- CRP (C-reactive protein)
- F5 (coagulation factor V)
- HABP2 (hyaluronan binding protein 2)
- ITGAL (integrin subunit alpha L)
- ITGAM (integrin subunit alpha M)
- ITGAX (integrin subunit alpha X)
- ITGB2 (integrin subunit beta 2)
- PROC (protein C, inactivator of coagulation factors Va and VIIIa)
- TFPI (tissue factor pathway inhibitor)
- VWF (von Willebrand factor)
- TLR9 (toll like receptor 9)

Disease: Acute deep venous thrombosis
UMLS: C3536663
